Organism: Homo sapiens
Source: Gene Ontology annotations
Aspect: molecular function
Evidence codes: IBA biological aspect of ancestor; IDA direct assay; IEA electronic annotation

Genes annotated directly (6):
- DCLRE1C (DNA cross-link repair 1C): enables, IBA
- PLD3 (phospholipase D family member 3): enables, IDA PMID:30111894; IDA PMID:30312375; IDA PMID:38697119; IEA
- DCLRE1B (DNA cross-link repair 1B): enables, IBA
- PLD4 (phospholipase D family member 4): enables, IDA PMID:30111894; IDA PMID:38537643; IDA PMID:38697119; IDA PMID:40931063; 1 more
- EXO1: enables, IDA PMID:10608837; IEA; IBA
- DCLRE1A (DNA cross-link repair 1A): enables, IDA PMID:22692201; IBA

Further genes annotated to more specific terms (2):
- EXO5
- MGME1

GO term: 5'-3' DNA exonuclease activity
Catalysis of the sequential cleavage of mononucleotides from a free 5' terminus of a DNA molecule.
Identifier: GO:0035312
Synonyms: 5'-3' exodeoxyribonuclease activity
Parent terms: is a 5'-3' exonuclease activity; is a DNA exonuclease activity, producing 5'-phosphomonoesters
Child terms with annotated genes: single-stranded DNA 5'-3' DNA exonuclease activity (3); double-stranded DNA 5'-3' DNA exonuclease activity (1)
